GOMF_METAL_ION_SEQUESTERING_ACTIVITY
Mus musculus, MSigDB 2026.2.Mm, GO molecular function

metal ion sequestering activity

Exact source: GO:0140487

Members (8):
- Casq1 (calsequestrin 1)
- Casq2 (calsequestrin 2)
- Hrc (histidine rich calcium binding protein)
- Lcn2 (lipocalin 2)
- Myt1l (myelin transcription factor 1-like)
- Naglu (alpha-N-acetylglucosaminidase (Sanfilippo disease IIIB))
- S100a7a (S100 calcium binding protein A7A)
- Slc39a4 (solute carrier family 39 (zinc transporter), member 4)
